RELA
Homo sapiens, Harmonizome dataset JASPAR Predicted Transcription Factor Targets

v-rel avian reticuloendotheliosis viral oncogene homolog A. NF-kappa-B is a ubiquitous transcription factor involved in several biological processes. It is held in the cytoplasm in an inactive state by specific inhibitors. Upon degradation of the inhibitor, NF-kappa-B moves to the nucleus and activates transcription of specific genes. NF-kappa-B is composed of NFKB1 or NFKB2 bound to either REL, RELA, or RELB. The most abundant form of NF-kappa-B is NFKB1 complexed with the product of this gene, RELA. Four transcript variants encoding different isoforms have been found for this gene. [provided by RefSeq, Sep 2011] (NCBI Entrez Gene Database, 5970)

Link: http://www.ncbi.nlm.nih.gov/gene/5970
Set type: transcription factor
Association: target gene-transcription factor associations predicted using known transcription factor binding site motifs
Measurement: association by computational motif search

Genes (2764):
A4GALT, AAMP, AARS1, ABCA3, ABCB8, ABCB9, ABCC10, ABCC3, ABHD11, ABHD13, ABHD14A, ABHD14B, ABHD16B, ABHD3, ABLIM1, ABR, ACAA1, ACAN, ACBD4, ACP5, ACTA2, ACTG1, ACTN1, ACVR1, ACVRL1,
ADA2, ADAD2, ADAM19, ADAM23, ADAM8, ADAMTS18, ADAMTS2, ADAMTS4, ADAMTS5, ADAMTSL2, ADAMTSL5, ADAP1, ADAT1, ADCY2, ADCY6, ADGRA1, ADGRA3, ADGRB3, ADGRF5, ADGRL1, ADRA2A, ADSL, ADSS1, AFF1, AFF2,
AFF3, AFF4, AFG1L, AGBL5, AGMAT, AGPAT3, AIFM3, AIM2, AK1, AK5, AKAP1, AKAP8L, AKR1A1, AKT1, AKT1S1, ALAS1, ALDH1L1, ALDH2, ALDH8A1, ALDOA, ALG13, ALG1L2, ALKBH6, ALOX5AP, ALS2CL,
ALYREF, AMER1, AMER3, AMHR2, AMMECR1L, AMOTL2, AMPD2, AMPH, AMY1A, AMZ2, ANKDD1A, ANKK1, ANKLE1, ANKRD10, ANKRD24, ANKRD27, ANKRD30A, ANKRD30B, ANKRD31, ANKRD33B, ANKRD34B, ANKRD36, ANKRD36B, ANKRD39, ANKRD52,
ANKRD9, ANKS1B, ANP32E, ANXA11, ANXA8L1, AOPEP, AP1B1, AP1S3, AP3B1, AP3D1, AP4B1, AP4E1, APCDD1L, APOA4, APOBEC3A, APOBEC3D, APOL3, APOL6, APP, APRT, AQP1, AQP12A, AQP12B, AQP4, ARAP1,
ARFGAP2, ARHGAP22, ARHGAP27, ARHGAP36, ARHGAP4, ARHGEF1, ARHGEF10L, ARHGEF11, ARHGEF18, ARHGEF2, ARHGEF40, ARID1A, ARID3A, ARL15, ARL2, ARL2BP, ARL4A, ARL5B, ARL9, ARMC5, ARRDC1, ARRDC1-AS1, ARRDC2, ART1, ASB1,
ASB11, ASH1L, ASIC2, ASMTL, ASNS, ASPH, ASPHD1, ASRGL1, ASS1, ASTN2, ATAD3B, ATG16L2, ATG4B, ATG9B, ATIC, ATN1, ATOSA, ATP10A, ATP12A, ATP1A4, ATP1B1, ATP1B3, ATP2A1, ATP4A, ATP5F1D,
ATP5MC1, ATP5ME, ATP5MJ, ATP6AP2, ATP6V0A1, ATP6V1C2, ATP6V1G2-DDX39B, ATP8B2, ATP8B3, ATP8B4, ATRAID, ATRNL1, ATXN2L, ATXN7, AUP1, AURKC, AUTS2, AVPR2, B2M, B3GALNT1, B3GALT5, B3GAT2, B3GAT3, B3GLCT, B3GNT4,
B3GNT8, B3GNT9, B4GALNT2, B9D1, BACC1, BAD, BAIAP2L2, BANK1, BATF, BATF3, BBS10, BBX, BCAM, BCAP29, BCAR1, BCAS2, BCL11A, BCL2L12, BCL2L14, BCL3, BCL6, BCL6B, BCL7B, BEGAIN, BEND2,
BEX2, BEX4, BHLHE41, BHMT, BICD1, BICDL2, BICRA, BID, BIN1, BIRC2, BIRC5, BLVRB, BMAL1, BMP2K, BMP7, BMPR1A, BOD1, BOLL, BORCS6, BORCS7, BPTF, BRD2, BRIP1, BRK1, BRSK2,
BRWD1, BST1, BTBD1, BTBD19, BTBD6, BTG2, BTNL8, BTRC, BUB3, C11orf21, C11orf42, C12orf43, C15orf62, C17orf100, C19orf18, C1D, C1orf174, C1orf216, C1orf35, C1orf94, C1QTNF12, C1QTNF3, C1QTNF5, C1QTNF6, C22orf15,
C2CD2, C2CD2L, C2CD4B, C2orf76, C4BPB, C8G, C8orf33, C8orf58, C8orf74, C9orf85, CA10, CA14, CA2, CA7, CABP1, CABP2, CACFD1, CACHD1, CACNA1C, CACNA1G, CACNA2D1, CACNA2D3, CACNG6, CACNG8, CACTIN,
CADM1, CAGE1, CALCOCO2, CALML3, CAMK1D, CAMK2B, CAMK2G, CAMKK2, CAMTA1, CAMTA2, CAPN10, CAPN13, CARD10, CARNMT1, CASD1, CASK, CASKIN2, CATIP, CATSPER3, CAV1, CBR3, CBX5, CBY2, CC2D1A, CCDC102A,
CCDC107, CCDC124, CCDC140, CCDC183, CCDC28A, CCDC57, CCDC73, CCDC77, CCDC78, CCDC8, CCDC82, CCDC85C, CCDC9, CCL15, CCL19, CCL2, CCL22, CCL4, CCL4L1, CCL4L2, CCL5, CCM2L, CCNA1, CCNE1, CCNF,
CCNL2, CCNP, CCNT1, CCNYL1, CCR8, CCR9, CCS, CCT4, CD164, CD274, CD3D, CD4, CD40, CD58, CD7, CD70, CD93, CD96, CD99, CD99L2, CDC20, CDC20B, CDC25B, CDC27, CDC34,
CDC37, CDC5L, CDH16, CDH26, CDIPT, CDK10, CDK19, CDK2, CDK2AP2, CDK5, CDK6, CDK9, CDKN1A, CDKN2C, CDNF, CDYL, CEACAM16, CEACAM4, CEACAM8, CEBPD, CEL, CELA3B, CELSR3, CEMIP2, CEND1,
CEP104, CEP135, CEP15, CEP164, CEP170B, CEPT1, CERCAM, CERKL, CERS1, CERS4, CES4A, CETN1, CFAP157, CFAP46, CFAP52, CFAP53, CFB, CFHR1, CFHR2, CFL1, CFL2, CGREF1, CHCHD2, CHCT1, CHD2,
CHD5, CHD6, CHEK1, CHI3L1, CHMP2A, CHMP7, CHODL, CHPF, CHRAC1, CHRNA4, CHRNA6, CHRNA7, CHRNB1, CHST15, CHST3, CHTOP, CIAO3, CIBAR1, CIDEC, CILP2, CIMAP1A, CIMIP2A, CITED2, CITED4, CIZ1,
CKLF, CKMT1A, CKMT1B, CKS1B, CLBA1, CLCF1, CLCN1, CLCN2, CLDN14, CLDN15, CLDN18, CLDN19, CLDN20, CLDN5, CLDN9, CLEC12B, CLEC2D, CLEC4F, CLEC4M, CLIP1, CLK3, CLMB, CLN5, CLNS1A, CLPTM1L,
CLSPN, CLU, CNFN, CNN2, CNNM3, CNOT1, CNOT8, CNTN5, CNTNAP1, CNTNAP4, CNTNAP5, COL12A1, COL15A1, COL18A1, COL20A1, COL22A1, COL2A1, COL4A6, COL6A1, COL7A1, COL9A1, COLGALT1, COLQ, COMMD7, COMP,
COMT, COPS2, COPS4, COPZ1, COQ7, COQ9, CORO1A, CORO1B, CORO2B, CORO7, CORO7-PAM16, COTL1, COX18, COX4I2, COX8A, COXFA4, CPA1, CPA2, CPLX1, CPLX2, CPLX4, CPNE9, CRB2, CREB1, CREB3L1,
CREB3L3, CREBBP, CRELD1, CRELD2, CRHR1, CRIP1, CRIPTO, CRISPLD2, CRK, CRLF1, CROCC, CRTC3, CRYBA2, CRYBG1, CSF1, CSF3, CSMD1, CSMD2, CSNK1D, CSNK1G2, CSNK2B, CSRP2, CST4, CST5, CT62,
CTAG2, CTBP1, CTBP2, CTDNEP1, CTDP1, CTDSP1, CTHRC1, CTNNA1, CTNNAL1, CTPS2, CTSZ, CUEDC2, CUL4A, CUX1, CWC27, CXADR, CXCL1, CXCL10, CXCL12, CXCL14, CXCL16, CXCL5, CXCR1, CXCR5, CYB561A3,
CYB5R3, CYBA, CYFIP1, CYLD, CYP11A1, CYP21A2, CYP26A1, CYP27B1, CYP2A13, CYP2W1, CYP3A43, CYREN, CYS1, CYTH2, DAG1, DALRD3, DAND5, DAP3, DARS1, DAZAP2, DAZL, DBN1, DBP, DCAF4, DCAF4L1,
DCTN5, DCUN1D1, DCUN1D2, DCUN1D3, DCX, DDIT3, DDR1, DDRGK1, DDX31, DDX39B, DDX4, DDX60L, DEFB4A, DEMA1, DENND10, DENND2B, DENND3, DEPP1, DESI1, DGCR2, DGKE, DGUOK, DHPS, DHRS13, DHRS4L2,
DHRSX, DHX37, DICER1, DIXDC1, DKK2, DKK3, DKKL1, DLC1, DLGAP4, DLK2, DLL4, DLX2, DLX5, DMKN, DMRT2, DMRT3, DMTN, DMXL1, DMXL2, DNAI1, DNAI2, DNAJA4, DNAJB11, DNAJB2, DNAJC11,
DNAJC15, DNAJC28, DNAJC4, DNASE1L2, DNMT3A, DNMT3B, DOC2A, DOCK1, DOCK9, DOHH, DPAGT1, DPEP1, DPH1, DPP4, DPP7, DPYSL4, DPYSL5, DRC10, DRC12, DRC2, DRC3, DRC5, DRC7, DRICH1, DRP2,
DSC3, DSE, DSN1, DTNA, DUOX1, DUOX2, DUS1L, DUS3L, DUSP12, DUSP13B, DUSP15, DUSP18, DUSP2, DUSP22, DUSP6, DUSP9, DVL2, DYDC2, DYNLRB1, DYNLT4, E2F1, E4F1, EAPP, EBF1, ECE1,
ECEL1, ECHS1, ECSCR, EDDM3A, EDDM3B, EDN2, EEF1A1, EEF1A2, EEPD1, EFCAB6, EFHD2, EFL1, EFNB2, EFNB3, EGF, EGFL7, EGR1, EGR2, EGR3, EHBP1L1, EHD1, EHMT1, EHMT2, EI24, EIF2AK1,
EIF2B4, EIF3L, EIF4A1, EIF4A2, EIF4G1, ELANE, ELAPOR1, ELF3, ELFN2, ELK3, ELL, ELL2, ELOVL6, ELP2, ELP5, EMC10, EMC3, EMC6, EMC9, EML1, EML2, EMP1, EMX1, EN1, ENG,
ENKD1, ENO3, ENSA, ENTPD2, ENTPD4, EPB41, EPB41L4A, EPHA2, EPHA6, EPHB2, EPHX3, EPPIN, ERBB2, ERG28, ERGIC1, ERICH5, ERRFI1, ESAM, ESS2, ESYT2, ETS2, ETV2, EVA1A, EVPL, EVPLL,
EXOC3, EXOSC8, EXTL2, EYA3, EYA4, EZR, F13A1, F2RL1, F2RL3, FA2H, FAAP20, FABP1, FABP4, FABP6, FADD, FADS3, FAM110B, FAM111A, FAM117A, FAM120B, FAM133A, FAM149A, FAM153B, FAM153CP, FAM168B,
FAM184A, FAM193A, FAM204A, FAM20A, FAM3D, FAM43A, FAM50A, FAM53A, FARP2, FARSB, FASTK, FAT1, FAXC, FBH1, FBLIM1, FBLN2, FBN3, FBXL13, FBXO24, FBXO40, FBXO43, FBXO46, FBXW7, FCGBP, FCGR1BP,
FCGRT, FCHO1, FCHSD2, FCN2, FCSK, FEM1A, FERMT2, FERMT3, FGF1, FGF13, FGF17, FGF3, FGF4, FGFBP1, FGFR2, FGFR3, FGR, FHL3, FHOD1, FIBCD1, FITM2, FKBP11, FKBP15, FKBP5, FLCN,
FLOT1, FLT4, FN1, FNBP1, FNDC3B, FNDC5, FNDC8, FOS, FOXB1, FOXF1, FOXJ3, FOXL1, FOXL2NB, FOXO1, FOXP4, FOXQ1, FPGS, FPR2, FRAS1, FRAT1, FREY1, FRMD3, FSCN2, FSD2, FSTL3,
FSTL4, FUBP1, FUOM, FUT4, FUT7, FUT8, FXR2, FXYD2, FXYD5, FYCO1, FZD10, FZD2, FZD5, FZD7, FZD9, G3BP1, GABARAPL2, GABRA2, GABRA5, GABRD, GABRP, GAD1, GADD45B, GADD45G, GAL,
GALK1, GALNT14, GALNT18, GALNT6, GALP, GAPDH, GAREM2, GARRE1, GART, GAS1, GASK1A, GATA2, GATA4, GATAD2B, GATD3, GBA2, GBP5, GCA, GCM1, GCOM1, GCSH, GDAP1, GDAP2, GDF1, GDNF,
GDPD5, GET3, GFM1, GFRA1, GFRA2, GGA1, GGNBP2, GGPS1, GH2, GHRL, GID8, GINM1, GINS1, GINS4, GIP, GIPC3, GJB2, GJB3, GJB6, GJC1, GLCE, GLIPR2, GLO1, GLOD5, GLRX3,
GLT6D1, GLT8D1, GLUL, GML, GNA13, GNAL, GNAS, GNE, GNG3, GNL1, GNPTG, GOLM1, GOLPH3, GON4L, GORAB, GORASP1, GOT1L1, GOT2, GP1BA, GPAT3, GPBP1, GPHRB, GPN2, GPR132, GPR137,
GPR146, GPR173, GPR179, GPR61, GPR68, GPS1, GPSM1, GPSM3, GPX4, GRAMD1A, GRAMD2B, GRAP, GRAPL, GRB10, GRB2, GRIK3, GRIK5, GRIN1, GRIN2C, GRIN2D, GRIN3A, GRIPAP1, GRK3, GRK4, GRM8,
GRTP1, GSK3B, GSTP1, GTF2B, GTF2H4, GTF2H5, GTF2IRD2, GTF2IRD2B, GTF3C5, GTPBP1, GTPBP6, GTSF1, GUCY2F, GUK1, GYPC, GZMM, H1-0, H1-1, H2AC13, H3C14, H3C15, H4C16, HADHA, HAND1, HAPLN3,
HAS3, HAT1, HAUS6, HAUS8, HAX1, HCG26, HCP5, HCST, HDAC9, HDDC3, HEATR4, HEATR9, HEBP1, HEBP2, HECTD4, HECW2, HELLS, HELZ2, HEMK2, HES1, HES4, HES5, HEXD, HFE, HGS,
HGSNAT, HHATL, HIF1A, HIF3A, HIP1, HIPK1, HIVEP1, HIVEP2, HLA-A, HLA-B, HLA-DQB2, HLA-E, HLA-G, HLTF, HMGA1, HMGB2, HMGN2, HMGN4, HMOX2, HMX1, HNRNPA1L2, HNRNPAB, HNRNPD, HNRNPUL2, HOGA1,
HOMER2, HOMER3, HOOK2, HORMAD2, HOXA9, HOXB2, HOXB9, HOXD9, HP1BP3, HPCA, HPX, HRH4, HROB, HSD17B14, HSD17B4, HSD17B6, HSD3B7, HSP90AA1, HSP90AB1, HSP90B1, HSPA12A, HSPBAP1, HSPG2, HTR1E, HTR3E,
HYAL2, HYPK, ICAM1, ICAM2, ICAM4, ICMT, IDH3B, IDH3G, IFI35, IFIH1, IFITM2, IFITM3, IFNL1, IFNL2, IFNLR1, IFT172, IFT20, IFT46, IFT57, IGF2, IGF2BP1, IGLL1, IKBKE, IL18BP, IL1A,
IL1R1, IL1R2, IL1RN, IL23A, IL27, IL32, IL36G, IL36RN, IL3RA, IL40, IL4I1, ILDR2, IMPACT, INCA1, INF2, ING2, INHBB, INKA1, INMT, INO80, INPP5E, INPP5F, INPP5K, INPPL1, INSYN1,
INSYN2A, INTS6L, IPPK, IQCH, IQSEC2, IQSEC3, IRAG1, IRF1, IRF5, IRF8, IRGC, IRX1, IRX3, ISG20, ISY1, ITCH, ITGA5, ITGAE, ITGAL, ITGB1BP1, ITIH1, ITPA, ITSN2, IWS1, JAG2,
JOSD1, JOSD2, JPH3, JPT1, JSRP1, JUNB, KATNAL1, KAZN, KBTBD8, KCNA4, KCNA7, KCNB2, KCNE1, KCNF1, KCNG3, KCNH2, KCNH3, KCNH5, KCNH8, KCNIP1, KCNJ11, KCNJ4, KCNK7, KCNMA1, KCNN1,
KCNN2, KCNQ1, KCNQ3, KCTD11, KCTD15, KCTD2, KCTD7, KDELR2, KDM7A, KEAP1, KIAA0319L, KIAA1614, KICS2, KIDINS220, KIF20A, KIF5B, KIF9, KISS1, KL, KLF11, KLHDC4, KLHL12, KLHL17, KLHL23, KLHL25,
KLHL36, KLHL5, KLHL6, KLK10, KLK12, KLK8, KMT2E, KNDC1, KNG1, KPNA2, KPNA4, KPNB1, KRABD5, KREMEN2, KRT14, KRT18, KRT25, KRT6B, KRT82, KRTAP27-1, KRTAP9-9, LAD1, LAMB3, LAMTOR2, LANCL2,
LAPTM4B, LARP1B, LAT2, LATS1, LCA5L, LCE1E, LCN12, LCP2, LDB3, LDHA, LDHC, LGALS12, LGALS4, LHFPL2, LHFPL3, LHPP, LHX4, LILRA6, LILRB2, LILRB4, LIMK2, LINC00482, LINC00685, LINC02870, LINC02897,
LINC02908, LINGO1, LINGO4, LINS1, LIPI, LKAAEAR1, LLGL1, LMBR1L, LMF1, LMNTD2, LMX1A, LOC401242, LONRF1, LOXL4, LPAR2, LPCAT1, LPIN3, LPXN, LRAT, LRBA, LRFN5, LRIF1, LRIG3, LRP1, LRP6,
LRPAP1, LRRC25, LRRC26, LRRC32, LRRC42, LRRC43, LRRC49, LRRC73, LRRC8C, LRRN4, LRRTM2, LSM14B, LSM2, LTB, LTBP2, LTBR, LTF, LURAP1, LUZP4, LY6E, LY6H, LYNX1, LYPD2, LYRM1, LZIC,
LZTS2, MAB21L3, MACF1, MAD2L1BP, MAFA, MAFF, MAFG, MAFIP, MAGEA5P, MAGEB1, MAGEB6, MAIP1, MAJIN, MAMDC4, MAML2, MAMSTR, MAN1B1, MAN2B1, MANEAL, MAP1LC3A, MAP1LC3B, MAP2K1, MAP2K5, MAP3K1, MAP3K10,
MAP3K11, MAP3K19, MAP3K5, MAP3K8, MAP7D1, MAPDA, MAPK11, MAPK14, MAPK4, MAPK6, MAPK8IP3, MAPKAPK5, MAPRE2, MARCKSL1, MARK1, MATR3, MBD3, MBD6, MBLAC2, MBNL2, MBOAT7, MBP, MBTD1, MCF2L2, MCFD2,
MCL1, MCM3AP, MCM7, MCM9, MCRIP1, MCRIP2, MDK, MDN1, MECOM, MED29, MED30, MED9, MEF2C, MEGF10, MEGF8, MEIOB, MEN1, METTL21A, METTL23, METTL26, MFAP3L, MFN2, MFRP, MFSD11, MFSD6L,
MGAT1, MGAT3, MGME1, MGMT, MIA, MICAL3, MICALL2, MICB, MICOS13, MICU3, MIEF2, MILR1, MIR1-1HG, MIR3648-1, MIR3687-1, MKI67, MKNK2, MKRN1, MLF2, MLH3, MLLT11, MLPH, MLST8, MMD, MMD2,
MMP23B, MMP25, MMS19, MNS1, MNT, MNX1, MOAP1, MOB3A, MOB3C, MOGAT3, MORC3, MORN3, MOSPD1, MOV10L1, MPDU1, MPG, MPHOSPH6, MPPED1, MPPED2, MRAS, MRGPRF, MRI1, MRPL13, MRPL14, MRPL21,
MRPL42, MRPL47, MRPS17, MRPS2, MRPS22, MRPS25, MSH5, MSH6, MSL1, MSMO1, MSX1, MT1E, MT1G, MT1H, MTA1, MTDH, MTERF1, MTFR1L, MTMR12, MTNAP1, MTX3, MUC13, MUC17, MUC20, MUC4,
MUM1, MUS81, MXI1, MXRA5, MYADM, MYB, MYBPC2, MYBPC3, MYD88, MYG1, MYH14, MYH2, MYL5, MYLIP, MYO18A, MYO1A, MYO1C, MYO1G, MYO3A, MYO7B, MYO9B, MYOZ1, MZT2B, NAA35, NAA38,
NAALADL1, NACC2, NADK, NAIF1, NANOG, NANOGNB, NANOS1, NAP1L3, NAP1L4, NAT16, NAV2, NAXE, NBL1, NBPF14, NBPF3, NCAN, NCAPD3, NCAPH, NCAPH2, NCBP1, NCOR2, NDRG1, NDRG4, NDST3, NDUFA13,
NDUFA3, NDUFA6, NDUFAF3, NDUFB6, NDUFS8, NDUFV2, NECTIN1, NECTIN2, NEDD1, NEDD4L, NEK6, NEO1, NEU1, NEURL2, NEURL4, NF2, NFAT5, NFATC1, NFE2, NFE2L2, NFIA, NFIB, NFIC, NFKB1, NFKB2,
NFKBIA, NFKBIB, NFKBIE, NFKBIZ, NHSL3, NIPSNAP3A, NIT1, NKAIN2, NKAPD1, NLK, NLRC3, NLRP2, NLRP4, NLRX1, NME4, NME5, NME9, NMNAT1, NMRAL1, NMT1, NMUR1, NOC2L, NOC3L, NOD2, NOL11,
NOL12, NOS1, NOS1AP, NOS3, NOVA2, NPAS4, NPEPPS, NPFFR2, NPTX1, NPW, NQO2, NR1D1, NR1I2, NR2C2AP, NR3C2, NR5A2, NR6A1, NRARP, NRBP2, NRXN2, NSA2, NSMCE1, NSMF, NSUN4, NT5C,
NTN4, NTN5, NTRK1, NUB1, NUDT8, NUMBL, NUP160, NUP62, NUP85, NUPR1, NXF1, NXN, OARD1, OAS2, OAS3, OASL, OCSTAMP, ODAD1, ODF4, OGFOD2, OGFRL1, OIP5, OIT3, OLA1, OMA1,
OPA3, OPLAH, OPRL1, OPTC, OPTN, OR2C1, OR2S2, OR4K1, ORAI2, ORAI3, ORC5, ORMDL3, OSCAR, OSCP1, OSER1, OSGIN2, OTP, OTUD1, OTUD4, OXER1, OXLD1, OXT, P2RX1, P2RY11, PABPC1,
PABPC1L, PABPN1L, PACSIN3, PAIP1, PAIP2, PALLD, PALM2AKAP2, PAN2, PAOX, PAPOLA, PAQR4, PAQR5, PARP10, PARP6, PATZ1, PAX6, PAXIP1, PBX2, PCBP3, PCDH10, PCDH19, PCED1A, PCGF6, PCID2, PCNA,
PCOLCE, PCP2, PCSK1, PCSK2, PDCD2, PDE1B, PDE6D, PDE6G, PDE8A, PDGFA, PDK2, PDSS1, PDZD11, PDZK1IP1, PDZRN3, PEA15, PEDS1, PEDS1-UBE2V1, PELI3, PEMT, PEX1, PEX5, PFKFB3, PFKM, PGAM5,
PGAP2, PGAP6, PGBD2, PGC, PGGHG, PGLYRP2, PHACTR3, PHB2, PHF1, PHF11, PHF13, PHF2, PHF21B, PHLDA2, PHLPP1, PHOSPHO1, PHPT1, PHYHD1, PHYKPL, PI4KA, PID1, PIDD1, PIEZO2, PIGC, PIGG,
PIGS, PIGU, PIH1D1, PIK3CD, PIK3R2, PIK3R5, PILRA, PILRB, PIM1, PIP5KL1, PITPNA, PITPNB, PITPNM3, PJA2, PKLR, PKN3, PKNOX1, PLA2G12B, PLA2G15, PLA2G3, PLA2G4B, PLAAT4, PLAC8, PLAGL1, PLAT,
PLAU, PLBD2, PLCB2, PLCD1, PLCE1, PLCG1, PLCG2, PLCH2, PLCZ1, PLEC, PLEKHF1, PLEKHG4, PLEKHG5, PLEKHH3, PLEKHM2, PLGRKT, PLIN2, PLIN3, PLK3, PLLP, PLPP1, PLPP3, PLPP4, PLPP5, PLPPR3,
PLXNA2, PLXNA4, PLXNB1, PLXNB3, PLXNC1, PMPCA, PMS1, PMS2, PNISR, PNKD, PNLIPRP2, PNMA8A, PNMT, PNPLA3, PNPLA6, POC1B, POC5, POLB, POLDIP3, POLE, POLG, POLR1G, POLR2L, POMK, POP1,
PORCN, POTEC, POTED, PPARG, PPARGC1B, PPAT, PPFIBP2, PPHLN1, PPM1M, PPP1R10, PPP1R12C, PPP1R14A, PPP1R14C, PPP1R14D, PPP1R15A, PPP1R15B, PPP1R18, PPP1R1A, PPP1R42, PPP2R2B, PPP2R5E, PPP4R2, PPP6C, PPP6R1, PPP6R3,
PQBP1, PRAC1, PRAP1, PRDM15, PRDM8, PRELID1, PRICKLE4, PRKACA, PRKAR1B, PRKAR2B, PRKCZ, PRKRA, PRM1, PRMT1, PRMT2, PRMT2IP, PRPF40B, PRPSAP2, PRR11, PRR19, PRR20B, PRR20C, PRR20D, PRR20E, PRR3,
PRR35, PRR5, PRR7, PRRC2A, PRRT2, PRRX2, PRSS21, PRSS22, PRSS27, PRSS56, PRSS57, PRTN3, PRX, PRXL2B, PSD3, PSEN1, PSG1, PSG11, PSG3, PSG5, PSG6, PSG8, PSG9, PSKH1, PSMB11,
PSMB2, PSMB9, PSMD2, PSMD3, PSMD4, PSMD6, PSME2, PSME4, PTAR1, PTBP1, PTCD1, PTCD3, PTCHD1, PTEN, PTGDS, PTGER1, PTGER4, PTGES3, PTGIR, PTGIS, PTGS2, PTH1R, PTHLH, PTK2, PTK6,
PTMA, PTOV1, PTPMT1, PTPN12, PTPN14, PTPN2, PTPN21, PTPN5, PTPN7, PTPRE, PTPRN2, PTX3, PURA, PUS3, PUS7, PUS7L, PWWP2B, PXMP2, PXYLP1, PYCR1, PYM1, QARS, QKI, QSER1, QTRT2,
RAB10, RAB11B, RAB11FIP3, RAB12, RAB15, RAB22A, RAB27A, RAB34, RAB40B, RAB40C, RAB5A, RAB5C, RAB5IF, RABEP1, RABL6, RACK1, RAD17, RAD9A, RAD9B, RADIL, RALY, RAMP2, RAP1B, RAP1GAP, RAP2C,
RAPGEF3, RAPH1, RARRES1, RARS2, RASD2, RASGEF1B, RASGRP4, RASL10B, RASSF3, RASSF5, RASSF7, RBBP8, RBFOX1, RBFOX3, RBM27, RBM3, RBM38, RBM42, RBM47, RBMY1A1, RBMY1B, RBMY1D, RBMY1E, RBMY1F, RBMY1J,
RBP7, RBPJ, RC3H2, RCC2, RCCD1, RCN3, RCOR2, RD3, RDM1, REC8, REL, RELB, RELCH, REV3L, REXO1L1P, REXO1L2P, RFFL, RFLNB, RFNG, RFX4, RFX8, RGL4, RGS13, RGS17, RGS3,
RGS6, RHBDF2, RHBDL2, RHCG, RHOB, RHOBTB2, RHOV, RHPN1, RIC8B, RICTOR, RIMBP3B, RIN2, RING1, RIOK1, RIOX2, RIPOR1, RIPOR2, RIPOR3, RND1, RNF125, RNF139, RNF145, RNF157, RNF166, RNF181,
RNF208, RNF214, RNF217, RNF25, RNF26, RNF31, RNF39, RNF4, RNF7, ROBO3, ROPN1L, RORB, RORC, RPAP1, RPF2, RPL17, RPL18, RPL22, RPL23A, RPL29, RPL7A, RPL8, RPLP0, RPLP2, RPP14,
RPP25, RPP25L, RPRD1B, RPRD2, RPRML, RPS13, RPS27, RPS5, RPS6KA1, RPS6KA2, RPUSD3, RPUSD4, RRAS, RRBP1, RRP1, RSPO3, RTF1, RTN4, RTN4RL1, RTP5, RTTN, RUFY4, RUMY2, RUNDC1, RUNX1,
RUNX1T1, RUSC1, RUSC2, RYR1, S100A10, S100A16, S100Z, S1PR1, S1PR2, S1PR5, SAA1, SACM1L, SAE1, SAGE1, SALL1, SAMD11, SAMD12, SAMD14, SAMD4A, SAR1B, SAT1, SAV1, SBNO2, SCAF1, SCAMP1,
SCARF2, SCD, SCGB2A1, SCIMP, SCML1, SCO2, SCRT1, SCRT2, SCYL2, SDC3, SDCBP2, SDF2L1, SDHAF2, SEC14L1, SEC14L4, SEC24A, SEMA4A, SEMA4C, SEMA5A, SEMA7A, SERAC1, SERF2, SERINC2, SERPINA5, SERPINB6,
SERPINB7, SERPINB8, SERPINE2, SERPINH1, SETD1B, SETD5, SETX, SEZ6L, SF1, SF3A1, SF3A2, SF3B1, SF3B5, SFMBT2, SFR1, SFRP5, SFTA2, SGSH, SGSM1, SH2B1, SH2D3A, SH2D3C, SH2D4A, SH2D4B, SH3BP2,
SH3BP5, SHANK1, SHD, SHKBP1, SHMT2, SHROOM2, SHROOM3, SIAH1, SIGIRR, SIGLEC11, SIK3, SIL1, SIM1, SIM2, SIN3A, SIPA1, SIRPA, SIRT1, SIRT2, SIRT4, SIRT6, SIX5, SKA3, SKIC2, SKIL,
SLA2, SLC10A3, SLC12A5, SLC12A7, SLC12A8, SLC16A12, SLC16A2, SLC16A4, SLC16A5, SLC17A9, SLC19A1, SLC1A1, SLC20A1, SLC22A20P, SLC22A3, SLC25A13, SLC25A16, SLC25A26, SLC25A47, SLC25A6, SLC26A6, SLC26A8, SLC26A9, SLC27A3, SLC29A1,
SLC30A5, SLC30A7, SLC30A9, SLC33A2, SLC34A3, SLC35B1, SLC35E3, SLC37A1, SLC38A2, SLC39A14, SLC39A6, SLC39A7, SLC41A3, SLC43A2, SLC44A4, SLC47A2, SLC4A11, SLC4A2, SLC4A5, SLC52A2, SLC6A12, SLC7A13, SLC7A9, SLC9A5, SLC9D1,
SLCO2B1, SLCO4A1, SLCO5A1, SLFN13, SLFN5, SLIRP-OT1, SLITRK5, SMAD2, SMAD7, SMARCD1, SMARCD2, SMARCD3, SMC6, SMG6, SMIM7, SMPD1, SMPD2, SMU1, SNAP47, SNAPC4, SNRK, SNRNP35, SNRNP70, SNRPD1, SNRPG,
SNTB1, SNTG1, SNU13, SNX10, SNX11, SNX14, SNX18, SNX25, SNX32, SNX5, SNX7, SOCS3, SOCS7, SOD1, SORCS3, SOX18, SOX5, SP100, SP110, SP3, SP6, SPACA5, SPAG4, SPART, SPATA31A6,
SPCS1, SPECC1L, SPEM1, SPG11, SPG21, SPHK1, SPHK2, SPIB, SPIDR, SPIN1, SPINDOC, SPINT1, SPMAP2, SPNS2, SPPL2A, SPRR1B, SPRR3, SPSB1, SPSB2, SPTBN2, SPTBN5, SPTSSB, SQOR, SREBF2, SRF,
SRI, SRP68, SRSF2, SRSF5, SRY, SS18L2, SSBP3, SSC4D, SSR1, SSTR5, ST3GAL3, ST6GAL2, ST8SIA4, STAG1, STAG3L1, STAM, STARD13, STARD3, STARD8, STAT1, STAT5B, STAT6, STEAP3, STIL, STK17B,
STK32B, STKLD1, STOM, STPG1, STRA6, STRN, STRN3, STRN4, STUB1, STXBP3, SUCLG1, SULT1A1, SUN2, SURF1, SYBU, SYDE1, SYMPK, SYNGR2, SYNPO, SYPL1, SYPL2, SYT1, SYT11, SYT2, SYT5,
SYT7, SYT8, SYTL2, SYTL3, SZRD1, TAB1, TAB3, TACC2, TACC3, TADA3, TAF13, TAF1C, TAF2, TAF7L, TAF9B, TAFAZZIN, TAGLN, TAGLN2, TALDO1, TAP1, TAPBP, TBC1D13, TBC1D14, TBKBP1, TBL1X,
TBX1, TBX21, TBXT, TCEA2, TCF19, TCF25, TCF7L2, TCHP, TCIRG1, TCP11, TCTN3, TEAD2, TEAD4, TEDC1, TEKT4, TEKT5, TEN1, TESMIN, TEX264, TEX28, TEX30, TEX56P, TFAP2A, TFAP2C, TFB1M,
TFDP1, TFDP2, TFPT, TGFBR3, TGIF1, TGIF2, TGIF2-RAB5IF, TH, THAP11, THAP5, THAP7, THEM5, THOC6, THRA, THUMPD2, TICAM1, TIMM8A, TIMP1, TIMP2, TINAGL1, TIPARP, TIPIN, TJAP1, TJP2, TK2,
TLCD1, TLCD3B, TLX1, TM7SF2, TM9SF1, TMCC1, TMCO4, TMED4, TMEM106A, TMEM119, TMEM120A, TMEM121, TMEM121B, TMEM132D, TMEM132E, TMEM132E-DT, TMEM143, TMEM165, TMEM168, TMEM18, TMEM184A, TMEM184C, TMEM187, TMEM190, TMEM200B,
TMEM215, TMEM217, TMEM218, TMEM221, TMEM243, TMEM253, TMEM37, TMEM38A, TMEM40, TMEM50A, TMEM54, TMEM59L, TMEM63B, TMEM95, TMIE, TMOD3, TMPRSS2, TMPRSS7, TNF, TNFAIP3, TNFRSF10A, TNFRSF14, TNFRSF25, TNFRSF4, TNFSF13,
TNFSF18, TNIP1, TNNC2, TNNT3, TNP2, TNS2, TNXB, TOB2, TOMM6, TONSL, TOP6BL, TOR1A, TOR3A, TOR4A, TP53TG5, TP73, TPCN1, TPGS1, TPK1, TPMT, TPPP3, TPRA1, TPSG1, TRA2A, TRADD,
TRAF3IP3, TRAM2, TRIM26, TRIM28, TRIM29, TRIM3, TRIM31, TRIM34, TRIM40, TRIM42, TRIM47, TRIM5, TRIM67, TRIML2, TRMT112, TRNAU1AP, TRNP1, TRPM2, TRPM3, TRPV2, TRPV3, TSC22D1, TSC22D4, TSEN34, TSEN54,
TSGA10, TSHZ1, TSLP, TSNARE1, TSPAN19, TSPAN4, TSPAN8, TSPEAR, TSPO, TSSK3, TST, TTC3, TTLL10, TTLL11, TTLL13, TTLL3, TUBA8, TUBB1, TUBB6, TUBB8, TUBGCP4, TVP23A, TXLNG, TXN2, TXNDC5,
TXNL4A, TXNL4B, TXNRD2, TYMP, TYMS, UAP1L1, UBA2, UBA52, UBB, UBD, UBE2D3, UBE2H, UBE2L6, UBE2Z, UBE4B, UBL7, UBN1, UBQLN4, UBXN2A, UCN, UFSP1, UGT3A1, UGT3A2, UHMK1, UHRF1,
ULK2, UNC119, UNC13D, UNC45A, UNC45B, UNC5A, UNC5D, UNG, UNKL, UPF1, UPF2, UPK2, URM1, UROC1, USF2, USH1G, USHBP1, USP21, USP24, USP33, USP35, USP50, USP8, UTP14A, UTP18,
UTP4, UTY, UVSSA, VAMP8, VANGL1, VANGL2, VARS1, VASH1, VASP, VAT1, VAV2, VBP1, VCAN, VCF2, VCL, VDAC2, VDR, VEGFB, VEZF1, VGLL2, VGLL4, VMAC, VPREB1, VPS26B, VPS28,
VPS52, VSIR, VSNL1, VSX2, VTA1, VTI1B, WASF2, WASHC2A, WBP2, WDR13, WDR18, WDR26, WDR55, WDR62, WDR64, WDR7, WDR91, WDR93, WDTC1, WIPI2, WNT10A, WNT10B, WNT7B, WRAP53, WRAP73,
WSB1, WWC2, WWC3, XAF1, XAGE2, XAGE3, XBP1, XCL2, XIAP, XIRP1, XKR8, XPNPEP3, XRCC3, YARS1, YARS2, YBEY, YJU2B, YTHDC1, YWHAE, YWHAZ, YY1AP1, ZAP70, ZBED1, ZBED10P, ZBED4,
ZBTB21, ZBTB3, ZBTB34, ZBTB40, ZBTB45, ZBTB5, ZBTB6, ZBTB7B, ZC2HC1C, ZC3H11A, ZC3H7B, ZC3HC1, ZDHHC1, ZDHHC13, ZDHHC17, ZDHHC8, ZFP57, ZFP91, ZFTA, ZGLP1, ZGPAT, ZHX2, ZKSCAN5, ZMAT3, ZMIZ2,
ZMYM2, ZMYM5, ZMYND10, ZNF101, ZNF112, ZNF12, ZNF133, ZNF134, ZNF18, ZNF185, ZNF205, ZNF221, ZNF264, ZNF276, ZNF3, ZNF304, ZNF324B, ZNF326, ZNF341, ZNF362, ZNF408, ZNF43, ZNF436, ZNF441, ZNF442,
ZNF446, ZNF493, ZNF503, ZNF511, ZNF563, ZNF567, ZNF57, ZNF575, ZNF594, ZNF605, ZNF613, ZNF625, ZNF627, ZNF628, ZNF641, ZNF660, ZNF670, ZNF682, ZNF69, ZNF707, ZNF737, ZNF775, ZNF776, ZNF778, ZNF786,
ZNF792, ZNF8, ZNF84, ZNF845, ZNF853, ZNF875, ZNF98, ZNHIT1, ZNRF1, ZP3, ZPBP2, ZSCAN1, ZSCAN2, ZWINT
